Hypopharyngeal Carcinoma
Homo sapiens, Enrichr library DisGeNET

Set type: genes associated with a disease
Resource: https://www.disgenet.org

Genes (16):
CAV1, CDKN2A, EGF, EGFR, ETS2, HGF, HOPX, MIR203A, MT-CO2, NBN, NGFR, NLRP2, PTGS2, TP53, UBE2Q2, UCA1
